Jensen DISEASES
Organism: Homo sapiens
Source: Enrichr
Each entry lists genes associated with a disease.

IL18BP, CRP, MAP4K3, TNF, TNFRSF1B (adult-onset Still's disease)
PGAP1, PLCB4, HHAT, SHH, PRRX1, OTX1, OTX2 (agnathia-otocephaly complex)
MANBA, HEXA, GAA, MAN2A1, MAN2B1, UPK1A, TEAD2, GSN-AS1 (alpha-mannosidosis)
SLC25A19, SLC46A1, FOLR2, SLC19A1, FOLR1, SLC5A6 (biotin-responsive basal ganglia disease)
RTL1, IL11RA, NUDT2, COL10A1, CDC14A, RPP25, RMRP (cartilage-hair hypoplasia)
CNTFR, CRLF1, CNTF, KLHL7, CLCF1 (cold-induced sweating syndrome)
SPAG11A, PDCD11, TCP1, TNP2, TNP1, CCT5 (epididymo-orchitis)
DGKH, PNMT, SDHAF2, SDHB, G3V173, SDHA, DRC5 (extra-adrenal pheochromocytoma)
GNGT1, PRKRIP1, AOPEP, KHK, ALDOB, FBP1, FBP2 (fructose-1,6-bisphosphatase deficiency)
THBD, CFI, CFH, CFHR5, CD46, CFB, C3 (hemolytic-uremic syndrome)
FAM111A, ARL2, TBCD, TBCC, TBCB, TBCA (hypoparathyroidism-retardation-dysmorphism syndrome)
CD53, PREX1, SLC35A1, JPH2, FERMT3 (leukocyte-adhesion deficiency syndrome)
SEPTIN10, PPIL2, FGFBP2, FRRS1, PRMT8, HSA-MIR-4433B-5P, KAZN, CYP46A1 (multidrug-resistant tuberculosis)
C6orf15, POLR1D, HLA-DQB1, CDC42BPB, BACH2 (non-Hodgkin lymphoma)
TTR, CRP, TF, CD79A, IGF1, INS, GPR148 (protein-energy malnutrition)
GALNS, GNPTAB, BSG, GNPTG, CTSD (pseudo-Hurler polydystrophy)
PKHD1, IQCB1, RBP1, NEK8, RCC1, NPHP3, ARL3 (renal-hepatic-pancreatic dysplasia)
SNHG32, CEP43, CDC42EP3, GPR158, CKAP4 (steroid-induced glaucoma)
UGT8, FZD3, MAN1C1, TSHZ1, RREB1, GLYAT (substance-induced psychosis)
